# ELF4 (E74 like ETS transcription factor 4)

Organism: Homo sapiens
Source: ChEA3 tissue library, colon
Content: genes co-expressed with the factor in samples of this tissue

Co-expressed genes (300):
RXRA, CTDSP2, LASP1, PRKCD, TNIP1, PACSIN2, ZNF592, MBD6, SLC9A1, N4BP1, WASF2, SLC9A8, STIM1, RPS6KA1, EEIG1, RNPEPL1, LRP10, IFNGR2, PGAP6, WDR1, LDLRAP1, ARHGAP17, NADK, TTC31, CTSZ,
WDTC1, IL6R, RAB5B, ZFAND3, ERGIC1, ARHGAP27, ANXA11, MXD1, MINK1, TGOLN2, KLF13, SLC44A2, SIDT2, PTK2B, NHERF1, MARCHF8, HLA-A, BRPF3, AGPAT3, EFHD2, STRADB, RALB, FOXO4, TMEM50A, MBOAT7,
WWP2, STK38, TPRG1L, TMEM94, SH3KBP1, CAMTA2, ITM2B, ARHGEF11, CNNM4, TMEM164, ATF6B, ACVR1B, HPS1, TRAK1, PSKH1, SLC22A23, CGN, PTPRJ, RAB4B, SMG7, ZMIZ1, NHSL3, MGAT4B, VAMP2, NT5C2,
SUSD6, CAPN2, H3P6, MSL1, IL13RA1, WASHC2C, MAP3K11, CSK, CHMP4B, CLSTN1, ARHGEF2, FLII, GTPBP2, ZDHHC5, NOL4L, VPS26B, ARHGEF18, ANKRD13A, PADI2, CAP1, CCNDBP1, CAPN1, GAB2, PSD4, IL4R,
CCDC88C, IRF2, MYD88, RIPK3, ARPC4, B4GALT1, RNF44, CFL1, TRANK1, PITPNM1, MAPK3, SECTM1, CANT1, PPARD, DNM2, UBE3B, MGLL, DENND1C, SETD1B, GBA2, WDR37, ZDHHC7, LPIN2, PAPSS2, RAB5C,
PLCL2, APPL2, SSBP3, PAQR8, CDKN2B, MYO9B, PARP12, PCDH1, ZER1, AHCYL2, HLA-C, MADD, DGKA, CH507-9B2.9, PRKACA, MPPE1, CCDC97, FLOT2, PHF2, JOSD1, GSK3A, CAPN5, ZFYVE28, ATP2A3, TEP1,
SRC, MAPK13, RARA, PTPN18, DGKD, VPS37C, SEMA4G, MYO1D, SEPHS2, RETREG2, CTDSP1, PITPNA, SLC8B1, FURIN, TRIM25, RAPGEF1, DAZAP2, HLA-E, PLCD3, MICAL2, TINF2, VSIR, ZFYVE27, BRD4, TMEM131,
DENND1A, GRAMD4, RAB1B, MAU2, KLF3, IKBKE, RP11-2C24.9, GLYR1, EIF4E3, NUMB, MAML1, STK24, DAB2IP, ITPK1, HHLA2, TMSB4X, HECTD3, MINDY1, ATXN7L3, RERE, FLOT1, RNF19B, UBE2R2, SMPD3, LRCH4,
GFI1, TMCC3, RGP1, ANKHD1-EIF4EBP3, TSPAN3, MISP, MT-CO1, TMEM37, STX3, GAK, RHOG, TBC1D22B, HNRNPUL2, PCBP1, ADD1, OPTN, RIPK1, VIPR1, CTSS, SLC35B3, RAP2C, HLA-B, OTUD5, TRIM21, BAZ2A,
OPN3, GALNT12, BICRAL, MT-ND4, GNB1, CORO1B, CAMK2N1, FAM107B, NCOA6, RNF10, GNA11, CMIP, MICAL1, PNPLA2, VAV3, PREX1, ACTR2, TESK1, SLC12A7, CTNND1, KRCC1, RAC1, RAB43, SLC17A4, LITAF,
NUDT16, MOB3A, AOC1, LFNG, DMTN, STK10, RFX1, MED12, HNF4A, IL22RA1, MAX, TRIM34, TDP2, CREBBP, RETSAT, MMP15, LYPD8, VDR, MT-CYB, CPNE2, MAST3, BTN3A1, PSAP, XKR8, PDE8A,
ISY1-RAB43, ZBTB7B, SLC35D1, KMT2B, BTNL8, CLIC5, CC2D1B, ST14, MOB3C, SEC16A, TPCN1, EFCAB14, MRTFA, TNFRSF1B, GLTP, VPS39, UGP2, DTX4, MTMR11, DENND4B, CAPN15, RAPGEFL1, KDM2A, AP5B1, CDC42SE1
